Organism: Rattus norvegicus
Source: Rat Genome Database disease ontology annotations
Evidence codes: ISO sequence orthology

Genes annotated directly (1):
- Ntrk2 (neurotrophic receptor tyrosine kinase 2): ISO from OMIM; ISO from ClinVar PMID:25741868

Disease: developmental and epileptic encephalopathy 58
A developmental and epileptic encephalopathy characterized by onset in the first days or months of life of infantile spasms and refractory seizures, global developmental delay, and impaired intellectual development that has material basis in heterozygous mutation in the NTRK2 gene on chromosome 9q21.
Identifier: DOID:0080285
Synonyms: DEE58; early infantile epileptic encephalopathy 58; EIEE58
Parent terms: is a early infantile epileptic encephalopathy; is a autosomal dominant disease; is a developmental and epileptic encephalopathy
